Organism: Homo sapiens
Source: miEAA, NPInter mature

microRNAs (84):
hsa-miR-1184, hsa-miR-1205, hsa-miR-125a-3p, hsa-miR-1266-5p, hsa-miR-1269a, hsa-miR-1323, hsa-miR-1324, hsa-miR-139-3p, hsa-miR-141-3p, hsa-miR-144-3p, hsa-miR-149-3p, hsa-miR-17-3p, hsa-miR-181a-3p, hsa-miR-181b-5p, hsa-miR-181c-3p, hsa-miR-181d-5p, hsa-miR-1827, hsa-miR-200a-3p, hsa-miR-20a-3p, hsa-miR-2116-3p, hsa-miR-217-5p, hsa-miR-219a-1-3p, hsa-miR-221-3p, hsa-miR-26b-3p, hsa-miR-296-3p,
hsa-miR-300, hsa-miR-3122, hsa-miR-3125, hsa-miR-3139, hsa-miR-3148, hsa-miR-3159, hsa-miR-3166, hsa-miR-3199, hsa-miR-328-3p, hsa-miR-340-5p, hsa-miR-34b-3p, hsa-miR-371a-3p, hsa-miR-378a-3p, hsa-miR-378a-5p, hsa-miR-378b, hsa-miR-378c, hsa-miR-378d, hsa-miR-378e, hsa-miR-378f, hsa-miR-378h, hsa-miR-378i, hsa-miR-381-3p, hsa-miR-421, hsa-miR-422a, hsa-miR-4262,
hsa-miR-4283, hsa-miR-4297, hsa-miR-450b-3p, hsa-miR-491-3p, hsa-miR-494-3p, hsa-miR-497-3p, hsa-miR-501-3p, hsa-miR-502-5p, hsa-miR-505-3p, hsa-miR-509-3-5p, hsa-miR-509-3p, hsa-miR-510-5p, hsa-miR-513a-3p, hsa-miR-518c-3p, hsa-miR-523-3p, hsa-miR-539-5p, hsa-miR-543, hsa-miR-544a, hsa-miR-548o-3p, hsa-miR-551a, hsa-miR-551b-5p, hsa-miR-570-3p, hsa-miR-577, hsa-miR-603, hsa-miR-616-3p,
hsa-miR-641, hsa-miR-647, hsa-miR-658, hsa-miR-665, hsa-miR-671-3p, hsa-miR-7-1-3p, hsa-miR-760, hsa-miR-769-3p, hsa-miR-935

microRNA set: SF1
